Neural cadherin (CDH2)
Therapeutic Target Database, clinical trial target

Gene: CDH2
Synonyms: NCAD; N-cadherin; Cadherin-2; CDw325; CDHN; CD325
Class: Cadherin protein
Function: Cadherins may thus contribute to the sorting of heterogeneous cell types. Acts as a regulator of neural stem cells quiescence by mediating anchorage of neural stem cells to ependymocytes in the adult subependymal zone: upon cleavage by MMP24, CDH2-mediated anchorage is affected, leading to modulate neural stem cell quiescence. CDH2 may be involved in neuronal recognition mechanism. In hippocampal neurons, may regulate dendritic spine density. Calcium-dependent cell adhesion protein; preferentially mediates homotypic cell-cell adhesion by dimerization with a CDH2 chain from another cell.

Drugs by highest clinical status
Phase 2: Exherin (binder)
